# otopalatodigital syndrome

Organism: Homo sapiens
Source: GenCC gene-disease validity submissions

Genes (1):
- FLNA (filamin A): strong (x-linked, PanelApp Australia) PMID:30089473

Identifier: MONDO:0019027
